H3K27me3 skeletal muscle myoblast hg19
Homo sapiens, Enrichr library ENCODE Histone Modifications 2015

Set type: genes marked by a histone modification in a cell type, from ChIP-seq
Resource: http://genome.ucsc.edu/ENCODE/downloads.html

Genes (1998):
GYG2, EDARADD, CABP7, DCDC1, VAV3, MIR1324, ASCL4, KCNA4, ASB13, COL25A1, FLJ13224, RIPPLY3, APC2, SNX10, ST6GALNAC2, GPRC5C, SPSB1, PLLP, KIAA0319, REXO6P, FBXO27, PHYHIP, SLC5A8, KCNB2, HBQ1,
NFKBIB, AIFM3, KRT19, CCDC198, KISS1R, AKAP8L, FZD3, ANKRD29, LOC286002, PCSK1, ITPRIPL1, DERL1, NPR3, ADAM30, ZNF776, NODAL, PPP1R13B, ACHE, KLC3, PF4V1, PTGES, SCN1A, PCP4, TAAR2, NFE2,
GABBR2, TRPC6, DOK5, TRHDE, B4GALNT2, IL27RA, IGFBPL1, SILC1, UCP1, PTTG2, KCNV1, TBC1D17, CALY, MUC15, TFCP2L1, ASPNAT, SLC60A1, KRTAP9-3, SPAG6, SERPINI1, PHLDA3, ERICH4, ARK2C, GRWD1, EPHX4,
REXO2, ATF7IP2, SH3GL2, SRP54, HPSE, AHCY, KLHL35, TVP23A, GPR37L1, WASF3, RBPJL, SPZ1, NIBAN1, PLAAT1, NDFIP2, BRS3, BMAL1, TMEM52B, AMELY, GPR143, LOC731424, IGFBP2, CACNA2D2, EYA4, NLGN4X,
RIPOR3, SLC10A6, XRCC1, TLR3, DPY19L2P4, CMTM8, STOX1, AADACL2, PLCXD1, ETNPPL, PIK3C2G, POLR3D, GRM1, ERP44, MAOA, MTUS1, HCK, SLC2A9, BCORP1, TMEM74, ACAN, CCKAR, SLC67A2, RIT2, MOGAT1,
PRRT4, STAC, B4GALT6, BLOC1S5, MEIOC, SHC3, LINC01512, MMP17, ANOS1, DAPK2, FAM149A, SLC45A3, SHISA8, IL6R, GPR162, RPL36, WRN, SUPT6H, FETUB, NOTO, MIR3142, CHST11, IQGAP2, TMEM38B, NLGN4Y,
WDR3, DLG3, AQP5, OR10V1, NPW, LHX1, PHF21B, NMU, SNORA11C, CRX, MIR4488, IL17REL, CACNA1C, ARHGDIG, SGCZ, DMRTA2, MPP2, ERVMER34-1, TP53I3, BICDL2, CYP3A5, TP73, UQCRC2, RMST, RBPMS,
CHRNB2, GPR158, BCL2L14, FER1L6, MIR3150B, ATP7B, UNC13A, ALS2CL, LOC100131208, IGFL1, XK, CTSV, PLS3, DEFB132, PNMT, WBP2NL, BPIFC, HOXC12, WDFY2, MIR3150A, B3GAT2, OR4D1, ZNF629, S1PR5, EDNRA,
ST8SIA4, ID4, TACR3, PUS3, TRIQK, SALL3, GPR83, ELAVL3, PRRG3, LOC643988, CCDC170, ITPR2, CXADR, ZSCAN30, STXBP5L, IGSF21, TMC5, CXCL13, DDIT4L, ESAM, CLEC4E, GPR119, SAFB, LOC100505894, MUC5B,
CD177, FAM43A, CES1P1, HTR1A, HTR1E, KCNQ3, CHRNA2, CACNA1D, LHFPL3, ADAMTS16, SLC2A14, WDR83OS, IQGAP1, ZNF408, EIF4A2, ZDHHC11, FNBP1L, TMEM151A, PTPRR, VLDLR, TPD52L3, HEATR9, ADIPOQ, DNAJB3P, PDE4DIP,
SLX4, SHANK3, BCL6B, CLPSL2, BSPRY, JUN, MMP16, EGR2, MALL, ELAPOR2, PRSS50, OR6X1, RPS14, PLEKHF2, KCNA5, STAT4, C2orf72, ZNF804B, PLEKHD1, CASKIN1, TBATA, JHY, DUSP9, STMND1, GRIN1,
SLC18A2, YBX3P1, CHRDL2, PJVK, MEIS3, GUCY1A1, OXGR1, SNTG1, PP12613, LUZP2, USH2A, ADGRV1, MKX, MLXIPL, RBP7, HDAC5, BHMT, LOC100132215, CD83, SCAMP2, RDH13, SYNGR3, CRMA, HERPUD2, MIR4420,
PTGDR, KRT38, RAMP2, TMEM74B, LOC730227, PDGFRL, NDST4, COL26A1, SEMA3F, BAIAP3, OR1N2, CMTM2, INVS, GABPA, SLC17A1, RDH16, LOC648809, CCDC197, TSHB, MIR484, DNM3, SMOC2, LOC154872, TLCD3B, LRRK2,
KHK, NKD2, FOXI3, TMEM145, BRINP1, MIR4783, MIR1253, ADM2, DMRT1, KCNC3, NLRC4, CA8, F2RL1, FAM110D, RBCK1, NCCRP1, MOGAT2, SACK1B, CLVS2, PSMA1, FBXO40, DBX2, HR, COL24A1, STX1B,
PGR, ADGRL1, TUBA8, THBS1, C2CD4C, EIF1AY, GRIK2, PTPRO, RPL38, TSLP, F11, TAAR5, RSPO2, SCN2B, CHST9, SPINK2, PKM, PRKCG, LOC100507651, TMEM130, MGC14436, MYLK4, CDRT4, MIR4252, DISP2,
MBP, EFNA1, OR2A14, ABCG2, MLNR, GRTP1, ACR, ENTPD2, NRIP3, GPR31, SEMA7A, CCSER1, TUBB4A, ABO, RNF186, DSC2, RERG, SULT2A1, NECAB2, EPHB1, RNF125, MAP3K9, MMP28, LRRC3B, MYO15B,
PTGS2, DMRTA1, CLEC2A, LOC285972, COPA, CNGA3, APOBEC3A, SLC5A7, KRT72, SP7, KANK4, PRSS57, FAM169BP, MIR4457, PRKCB, EVA1C, TMEM108, GYS2, EFCC1, TEKT3, GALNT10, MTLN, MAGI2, EPN3, CTNNA3,
GEMIN7, KLK4, ANO5, PRSS3, ATP9A, LOC100507391, MSI1, SPON1, CEP170B, KCNK6, P2RY2, TMEM178A, SLC6A3, SLCO2A1, SLC28A1, GRPR, FBP1, PTPRT, MIR4281, C5AR1, HBE1, GRK1, LOC407835, TAFA2, SLC5A5,
LONRF2, RGS14, COL4A4, TMEM255B, PLPPR2, LOC653486, LOC100287718, FAM81A, LRAT, PAPOLB, EWSR1, TSHZ2, LOC283038, C1QL3, LRRC18, DTNA, GALNT8, SCML4, WNK2, SIRT2, AHSP, SYNE2, ARMC3, MST1L, TRPM6,
MPPED2, AMPH, NAP1L2, OR52N5, IGSF10, PRKG1, KRT77, MLANA, CAMK2N2, PODXL2, MEOX1, TMEFF2, HTR7, KDELR1, NTM, SLITRK5, FRAS1, SORBS2, ZBED8L, EGLN1, LRP1B, RARRES2, CALB2, AMER3, AP2M1,
TMEM59L, RAB38, BLOC1S5-TXNDC5, FAM138D, PAK5, LGR5, PLA2G3, LRRC25, CLDN2, PCYT1B, MDGA2, L3MBTL4, PCDH8, LINGO3, TAFA5, HS3ST4, ZNF271P, DEGS2, SCGB1D1, TOB2, CDRT7, MIR4787, GBA2, TMEM242, RBP4,
LINC00523, TTC28, LCE6A, MRPS6, SCGB1C1, GKN1, CA9, PNLIP, GIPC3, IPO8, SASH3, WNT6, RASGRP2, P2RX2, TNFRSF13C, TREH, KCNJ8, NBPF1, SEZ6L2, NEUROG2, RHOV, LRRC10B, ZNF295-AS1, GPR55, LINC01551,
LRRC38, TSPOAP1, NELL1, PSMB6, GARIN1B, CECR2, PPM1L, RNF180, UTP3, SDR16C5, CD74, LOC494141, H3-3B, STX6, ADGRG2, LOC100130673, FGF4, BTG1, SGCA, FLJ35024, RYR2, OR51G2, DSG2, ARHGAP20, KCNH4,
BGN, CST11, CADM1, CPNE8, WFDC2, LOC728739, NHSL2, AKT1S1, KLK10, KDR, MIR203A, LINC02817, OR4D2, TTTY15, SPATA3, SRMS, ARPC1A, ZNF843, RGL3, SLC4A11, CDH8, IRX6, HEPACAM2, PDPN, LRRC43,
ST8SIA3, MGC2889, PRPF31, ADCYAP1R1, CHST6, HAP1, PEX5L, NEXMIF, DDHD1, NCAM2, MIR124-2, COXFA4L3, IFNA7, SKOR1, LOC645206, ARHGAP5-AS1, SKAP1, CAPSL, IFITM1, PERM1, COL15A1, ZMAT5, VWA5B2, SH3BGR, SLC35F4,
CDH18, COMT, PPP1R12B, MIR3665, MYH14, ATP5PF, MAN1A1, RPL31P11, CFAP74, TSPAN13, SLC29A2, AKAIN1, ELOVL2, CACNA1A, KIF21B, CLEC4GP1, CKM, MIR202, CNTN1, BMP8B, CACNA2D3, ADGRB3, CFAP61, HRH2, CCDC39,
GAD2, C1QL4, KLF8, FGF10, KMT2E, NDUFAB1, C11orf87, COX6B2, GAREM2, SLC14A2, RPL37, SSH1, GRIA3, ASPDH, GDAP2, PTPRN2, FADS2, MFRP, DDX25, DMBT1, SRD5A2, ZNF180, RBP5, PIP5K1B, CEP192,
KLHDC7B, NKAIN2, PCDH10, MMP27, ZNF460, IFNA5, TNFRSF8, SYT4, CRB3, PLEKHG7, SIAH3, SERTM2, GJB1, RETREG1, EGFEM1P, METTL22, DLGAP1, CDC42EP3, SDF2, TIAM1, PCSK1N, TMEM60, ERMN, MEOX2, MAF1,
CARMIL2, MCHR2, TMEM150C, LOC100133286, LOC145216, INA, NEO1, ERICH5, GNG13, NDNF, CRYGD, UMODL1, LHFPL7, CLSTN3, HES3, FAM169A, DNAAF3, PIEZO2, NEUROD1, LMAN1, GABRB1, SLC38A11, DGCR5, FCGR2A, FNDC7,
XBP1, PREX2, GALNT13, TACC1, LRRTM1, LOC100271832, EPO, EPS8L1, CXCL1, PDGFD, ALDH18A1, MYO5C, TFPT, UNC80, GREM1, SCIN, GABRA4, MNAT1, TMEM200C, SULT2B1, DACH2, FCRL3, COX7A2L, KIAA1217, OR2B11,
MYO5A, COLEC12, ZNF804A, TOX2, DHDH, SCN10A, EPHA5, TPPP2, SRSF5, CTTNBP2, ARHGAP5, DPP8, FERD3L, ATP6V1A, PLVAP, HUNK, DACH1, DRD1, NFASC, KLRG2, DDIT4, GRB7, RLN3, NDST3, SCGB3A2,
OR51B2, SARS1, VSTM2L, FOXI2, ATAD3C, TSPAN33, RAX2, LOC284801, SYK, LRRN4, PDZRN4, MYLIP, PDK3, GAPVD1, SEZ6, CDC27, NOS1, ADAP2, SLCO4C1, FGFR3, CXXC4, AMER2, SDK2, PARD6B, ERICH6B,
KCNG1, NBEA, MX2, PLK5, ASPG, CNBD2, MGAT3, ROCK1P1, ASRGL1, LINC01549, RBM11, TFAP2C, NOVA2, DNAH3, NKX1-2, MAP7D2, BIK, SRY, NPAS3, SLC6A6, CYRIA, CACNB2, LOC100507588, IL1B, BORCS8-MEF2B,
PAK3, CPXM1, PPP1R1B, LMNA, NHERF2, CDC37, BMPR1B, CBS, TARBP1, ACLY, NFE2L3, ADAMTS20, RASEF, DKK2, ARVCF, RDH10, OTX1, FLJ22184, FMN2, UGT3A2, SLC13A5, CNTLN, NAALAD2, RPRM, XCL1,
BARX2, ATG3, CCDC178, C1QL1, PLPP4, OR9I1, OTOP1, FAM216B, MIR1-1HG, ABCA5, SLA, KBTBD12, CA13, GNB1L, GABRB2, AUP1, SEMG1, PGA3, SLC26A4, ERI1, UTF1, EGFL7, RASGEF1A, ASXL3, MYZAP,
SOX2, PLEK, GLB1L3, PHOSPHO1, HMGB3P1, CNFN, ZG16, LINC00112, CPZ, DOC2B, MYOCD, TBC1D8B, HSD3BP4, HBA1, ADAMTS5, PATE4, B4GALNT4, HES7, OCA2, FSTL5, CNOT4, ZSCAN10, STK32A, COL9A2, HBA2,
GFRA2, LONRF1, PLEKHB1, KIAA1328, TCEAL2, CD70, UGT2A2, LOC100130581, CDH1, SERPINA4, TRPM1, ICOS, CES5A, SLC2A12, ADRA2B, ANO3, PTGER3, SLFN11, FAM171A2, GRM6, C12orf42, SPRR2G, NHERF4, PRKY, JAKMIP2,
FBXL21P, NRG3, PPM1J, SHISA9, TGFB3, SLC25A6, CFAP161, NLRP6, SNCB, CA3, DBNDD2, KMT2E-AS1, HHLA2, SLC24A4, SMTNL2, PRDX2, RTL10, GCK, FSCN2, TACR2, HERPUD1, ADCYAP1, PFN3, ABCG4, CALR,
PRM3, HS3ST1, POLR1F, WDR59, GADD45B, ARHGEF16, MPPED1, RHOB, ETNK1, PLCXD3, SEC14L3, RNASE6, NEMF, PABPC3, EPHA7, KIF12, TXLNGY, KLF1, LOC100289511, SSTR1, ATP2B2, TRIM9, MAP3K1, MIR663A, CHP2,
FUT2, PRXL2A, UFSP2, MCTP1, CNKSR2, GBP4, ZNF883, FLT3, SYN1, CNDP1, TNK1, OR1L3, TNFRSF10A, HERC5, ZYG11A, LOC254312, SDK1, CFAP276, ARHGAP1, ELOVL7, SNAP91, GPR88, RESP18, ANGPT4, KIF19,
EVI5, ZFY, ERCC4, MIR935, NEIL1, VTCN1, DGKK, NR1D2, SCAND3, HAPLN3, NME5, UBQLN3, CRYBG1, IGDCC3, TMEM179, C6orf58, FHL1, SEMA3A, ATCAY, TMPRSS12, CLEC2L, HCRTR2, CRISPLD1, NEBL, MYBL2,
CRIP3, MYRF, GPR37, LTN1, SLC1A1, MAP3K19, ACSS3, MMD2, GABRA2, CHDH, TMEM161B, GALNT17, PLAG1, H4C7, ZNF76, HHIP, DYDC1, KCNN2, ENPP5, PRKRA, CPAMD8, ARL14, CAND2, CHMP4C, IL17C,
EIF4E1B, CNTN4, TAAR6, LOC100506409, MATN4, MTMR7, OR5B2, COL4A3, LRRN3, VAT1L, FAAH, PRTG, HS6ST3, TRIM35, TNIK, NPFFR1, FAM241B, TERT, MAGI2-AS3, GINS3, GOLGA7B, UPK1B, ARB2BP, GHSR, CNTN2,
MBIP, SHARPIN, LOC100422737, AVPR1B, PCDHAC1, PPFIA2, COL9A3, TRIM63, ADGRB2, LOC644248, GRIN3A, MAST3, ITIH5, CSTL1, HHATL, LOC643529, SPATA13, CDS1, GDF7, NUP210, ADRB1, CTSH, HAAO, ZNF226, MIR4493,
NCMAP, RBM46, IFNA16, NOVA1, CA14, GRIN2B, MIR4634, SYN2, LOC80054, ADAM33, TMEM235, HMCN1, FABP7, DSC3, RHBDD3, SPARC, KDF1, TRPM2, GSTM3, ASAH2, SLC40A1, SBSN, GPR15, KRTAP5-2, UGT8,
PLPP3, IFNW1, FAM131B, REM1, DCHS2, SP8, OR1I1, SLC34A1, SNX16, GAS7, TTC29, CNTN5, TECTA, MIR4522, NRK, ELMO1, ALK, GPC4, RGS6, IGLON5, PAX7, CHL1, ZNF536, AXL, LRPAP1,
PEBP4, TMEM132E-DT, CYP2G1P, MIR4515, FRG1, KSR2, LOC100507629, FGF12, CSMD2, DNER, CELF6, SLCO4A1, OR10G3, MIR4320, OR8B4, NPR1, PTPN13, EIF4E2, CDC20B, CCDC166, GRIN3B, RTN2, ALX1, TLL2, COP1,
MSX2P1, SLC15A1, ARID3C, RASL12, GNG7, DYNLT5, CYB5R2, SV2C, FRMD3, ZCCHC12, TACSTD2, OLFM2, INAVA, KCNH7, LLGL2, MIR129-2, PTCH1, PSAPL1, TDO2, RGS11, HTR3B, PPFIBP2, ZNF134, RDH8, NWD2,
TMC3, ALDH3A1, SCNN1B, SNX32, PJA2, PIK3R5, UPK2, ISL1, EPHA6, CCDC110, DLX4, KRTAP10-2, TTLL10, WFDC5, MAL2, ITLN2, MST1P2, THEMIS, MYH9, KCNE2, PIANP, SYNDIG1, LOC646576, H2AC2P, LOC153469,
CAMSAP3, FIMP1, REST, ADAMTS1, FREM3, CDH6, LOC641515, NAPA, IQSEC2, GSC2, SLC14A1, TOP1P2, PDE4B, DNAJC6, TM4SF5, TLR2, ADGRA1, EEF1E1-BLOC1S5, RIPK4, SHISAL2A, ANKRD24, ANXA3, PCDH17, XKR9, VIPR2,
CREG2, CLDN5, NRAD1, ABCB4, TMEM255A, NCKAP5, MIR4518, CDHR1, LOC574538, SLAIN1, MTSS1, LOC284788, FOXB1, SPHKAP, ENPP6, KCNH8, KCTD8, SGSM1, AP1M2, AMN, SNORA7A, DRD4, SOWAHA, PGC, ANKS1B,
LOC100507632, TMEM215, VENTX, ERN2, CYP1A2, ADAM11, KCNN1, TPBG, OTOP3, GFRA3, KRT222, SEC14L4, BEX5, IL7, L3MBTL1, PDE3B, RTCA, FLRT2, LOC100130015, B3GNT3, DSCAM, LOC728012, CSHL1, FBXL12, UQCR10,
GJA3, KRTAP12-1, CFAP92, TTC39A, PALM3, LRRN1, ENPP3, MIR2276, C16orf82, OTOP2, PENK, CXCR4, HMGCLL1, GAB3, PTPRD, ENTPD3, CDCP1, ZNF627, RPL15, GPC5, RIMS1, CST9L, NCSTN, TMEM272, VSTM2A,
LOC100507421, CYFIP2, MIR4794, SYBU, GRIA4, PRRG4, MIR1181, EEF1E1, ADAM5, DPT, TMEM121, LOC100499467, PHTF2, R3HDML, CACFD1, COX4I2, ATP2C1, CXCR1, ATP6V1C2, MGAT4A, PTPN21, LYSMD3, CASC15, PAQR5, KRT26,
SPATA6L, RGP1, CLDN18, PIK3AP1, CA4, TMEM132E, GSX1, EPB41L3, SV2B, CLDN3, ISL2, RNF222, ZNF71, ANKRD36BP2, DRC12, HVCN1, LINC00304, ACP5, MPEG1, ISM1, PROP1, LMTK3, KRTAP12-4, MAPK4, PPP4R3B,
CLPS, PCDHAC2, KCNJ12, HDAC9, MNX1, TXNRD2, MMP25, LOC441177, TBXT, OPRK1, LINC00208, TYMP, ZNF385B, UBC, CNN1, ADCY5, DOK6, MOGAT3, LINC00511, ABCD2, ARL5C, CBLN1, GRIK3, GDAP1L1, KCND3,
SVIL, TRADD, ANKRD55, BCO2, RFXANK, C1orf210, TTTY19, LOC151174, WSCD2, EFNB3, LEO1, GUCY2D, FCAMR, MATN3, SLC26A9, ALDH5A1, PGM2, CECR7, TRH, KIF26A, NKX2-3, C4orf36, WDR20, GPR149, ESYT3,
DYDC2, CMA1, PRR5, SAFB2, PDGFB, FRMD4B, SPATA18, CA10, PDXK, PLCL1, HERC6, RIC3, INPP5J, LOC284578, MUC13, SLC16A11, LAMP3, ELAPOR1, NPAS4, MIR4681, CROCC, FBLN5, AIPL1, THRB, UNC5CL,
MT3, PLAGL1, EQTN, CEACAM6, MCRS1, CIZ1, HBM, LOC100505633, ADRA1D, SULT1C2, ICAM1, PNMA3, HTR1B, MMRN1, OR8D2, CITED4, SLC35A5, PPP1R36, LOC100506779, PPM1N, STK17A, ANTXRL, MARCHF11, KLHL33, EZH1,
CD72, OR52K1, EREG, BTBD1, NALF1, LACTB2, SSTR2, MYRIP, EDEM3, AP5Z1, MIR3119-2, THSD7A, NR1H2, GGT6, RAB39A, RGS22, GAS2, TNFRSF10A-DT, ZFPM1, GMNC, RAB29, STK3, TAC1, STK33, RASGEF1B,
RSPO4, SEPTIN4, FBN3, FAM47E-STBD1, KRT31, MRFAP1L1, MACROD2, AQP4-AS1, KCNK1, HPGD, SIRT6, TEX36, EXOC3L2, LOC157381, COL6A5, SYCP2L, MRAP2, CERS4, LRCH2, NID2, IL1R2, ZNF7, LAMA1, CFAP221, KCNK9,
RASGRF2, SALL1, JPH1, ALKBH4, EEF2, SH2D3A, PAPLN, MATK, GFAP, SMIM10L2B, DOC2A, LOC392232, CD3G, MYO5B, LHFPL4, SLIT1, MARK1, SH3RF2, TLR10, CFAP91, PHACTR3, SLC5A1, ABHD12B, LAMC3, PCLO,
C7, GCOM1, NKX6-2, ANKRD18DP, ALKAL1, HHEX, ZNF815P, LOC388630, MNX1-AS1, KCNH6, CLEC14A, SLC35F1, GLB1L2, LOC341056, SMIM43, SERTAD4-AS1, ZRANB2-AS1, B3GNT4, SNAP25, TMEM26, NDE1, AZIN2, UNC5D, ACACB, KIF4B,
PDE1C, EMID1, LGMN, ACOT4, RASL10A, SRRM4, WSCD1, HNF1B, LOC643387, DOC2GP, PGAP4, KIF26B, LRFN5, AKAP8, GLDC, HOXB9, LOC100144602, GALNTL6, TNFRSF17, LHCGR, MARCHF9, CHAD, CPNE5, MYO10, MIR3194,
ZFAND6, ALOX15, SLC24A3, PRSS33, PLIN5, GREB1L, TMEM221, PRODH2, FSIP2, CADPS2, CELF4, CBLN2, ATRNL1, IFNA14, RFPL1, FA2H, FLJ43826, MLLT10P1, PLPPR5, DUOX2, RNASE1, CADM4, NOXO1, NPAS2, MIR200B,
SYCN, BRINP3, NAA50, SLCO5A1, ERO1B, JUP, SNCA, ALOX12B, CCL22, DYNC1H1, GCKR, SHISA3, ULBP1, LOC100130155, PSMD3, PSMA8, EMILIN2, B3GNT7, OBSCN, DEUP1, C1QTNF4, TOR2A, FREM2, LOC100190938, GALR1,
B3GAT1, SOST, RGS7BP, CYGB, TMEM125, TMEM216, PCDHB18P, LOC400950, GREM2, ADGB, MIR4764, ISM2, C1orf87, TNFRSF1B, NTN1, MOB3B, DDX3X, MANSC1, STXBP2, HEATR3, SEC24A, GRIN2A, SNORD2, ASGR2, ADAMTS9,
MIR4322, C2CD4A, TSC1, PODN, SPACA1, LHX5, MSANTD4, DKK3, CACNA1B, GRM3, TOX3, WSB1, KCNIP4, CELSR1, PCSK6, FBLN7, SLC17A6, TTR, LOC100129620, ALOX5, RAB3D, GALR3, LKAAEAR1, CHST8, TG,
LOC348761, ADAMTS19, LOC440131, FFAR2, SERTM1, HAPLN4, NIPSNAP3A, SFMBT1, SHISA6, XAB2, NXNL1, DLX6, PLXDC1, FAM13B, GRB14, ONECUT2, RNF223, TNFRSF1A, CCNP, AQP8, SERHL2, DRC7, HMX1, CABP1, STAP1,
LOC100128811, DPYSL3, FXYD3, CNMD, GNG4, UNC5A, PTH2R, ALG11, ZNF718, NYX, PRR35, KCNG3, SETX, FAM110C, KRTAP5-10, AJAP1, CACNG7, ADCY8, NPY2R, C6orf141, ARHGAP9, CEACAM4, SLIT2, MMP24, THBS4,
DNAH11, VANGL2, HES5, CTNND2, PLPPR4, MAST1, CAMK2B, LINC00092, MIR1258, MCL1, SOWAHB, ANTXR1, GRID1, CYP2S1, GIPR, LOC400958, CCDC73, CYP4X1, CMTM4, GRHL3, COBL, IFNA2, CLEC4G, MIR320A, PDGFRA,
GNAL, DPYSL2, SLC6A7, LOC100288748, RUNDC3B, SYT9, IFITM5, APOE, LOC100288524, KRT24, TRABD2A, GAP43, TC2N, MB21D2, GSG1L, NTN4, MARF1, KCND2, HLA-H, GRIN2C, EXD1, ATP12A, ATP1A3, LOC283392, MIR548A1,
HSPA2, GRIN2D, KCTD1, LMNTD1, CAMK4, GRM2, GALNT12, APOL3, LOC729966, DAOA-AS1, LOC100131366, HSP90AA1, IL10RA, PRNT, ST6GAL1, GIMAP8, TRIM54, CLEC12B, LINC01618, GARIN3, MUC12, CLSTN2, POU6F2, TRIM67, PCSK2,
HS3ST2, TBC1D29P, DIRAS2, MIR2052, PTK2B, CACHD1, LGI3, NOS1AP, CCDC88C, TTTY18, WBP4, NMRK2, C3, PCARE, KRTAP10-4, SEPTIN3, PZP, CYP7B1, RPL32, DNAJC24, SCGB3A1, LYPD2, KRT33A, TMEM8B, USP18,
WRAP73, APP, SLC68A1, KCNAB1, SPOCK3, IL12RB2, KLHL23, SPOCK2, SLC35F3, POMP, AGAP7P, RGS9BP, FBXL8, LOC494558, TMEM229A, TTC9B, LRWD1, RGCC, TPGS2, C16orf96, HSD11B2, CCL28, XKR4, ROBO2, SNX31,
CR1L, ADAM8, SHC2, OR5B17, ARHGAP44, USH1G, SMIM24, ACSL6, MINAR1, ADM, HTRA2, LYRM9, LINC00200, TIGD1, SLC22A23, BORCS8, CFAP95, GALP, AMBP, MIR3675, POU4F3, ADAMTS3, DNAI2, TTPA, TRPC4,
LRRC37A5P, ZDHHC19, A4GALT, ADRA1A, BTG2, TLX2, EDA, OR2K2, GRHL2, LOC100507043, KIF17, CGNL1, CKB, GLS2, CCR7, SLC8A2, VSTM4, NPBWR2, CD79A, PTGER2, CLXN, KCNQ1DN, PCDHGA2, RALYL, NOL4,
ZNF595, FSTL4, RAB3C, RASGRF1, RAB19, POU3F4, TMIE, NMBR, SERTAD4, KCNA3, ALKAL2, SHISA7, AKR1B15, AAA1, NACA2, HM13, MEGF11, CDK5R2, PADI4, NGB, TFEC, DHH, OCLN, SINHCAF, IRS4,
FCGBP, AQP4, NKIRAS1, SALL4, DAB1, TP53INP2, MIR3119-1, C1orf115, HTR2C, CRNN, STH, RUNDC3A, MICU3, SMTNL1, CX3CR1, LOC653566, RASSF6, MIR320B1, VMO1, PLPBP, CLDN11, PET100, FAM78B, MYO18B, CGREF1,
KCNC4, HBBP1, GRID2, MIR203B, NOTUM, CRKL, C1QTNF5, SLC27A6, DLK1, SORCS1, H2BC10, TMEM132C, IL17RB, SSTR5, JAM3, FHAD1, ESRP1, ELANE, SLC22A31, LINC00954, CXCL6, GPC3, MYOC
